microRNA set: sequestering of BMP in extracellular matrix
Species: Homo sapiens
Database: miEAA, miRPathDB GO Biological process mature

microRNAs (1):
hsa-miR-1-3p
